# unfolded protein holdase activity

Organism: Candida albicans SC5314
Source: Gene Ontology annotations
Aspect: molecular function
Evidence codes: IDA direct assay

A protein carrier activity that binds to a protein in an unfolded state and escorts it to an acceptor molecule or to a specific location. The unfolded protein carrier prevents aggregation of the target protein while its being delivers to its final destination.

Genes annotated directly (1):
- MSI3 (adenyl-nucleotide exchange factor): enables, IDA PMID:37173314

Identifier: GO:0140309
Synonyms: holdase; holdase-carrier chaperone; unfolded protein carrier activity
Parent terms: is a protein carrier activity
